Organism: Homo sapiens
Source: Alliance of Genome Resources disease annotations
Evidence codes: IDA direct assay; IEP expression pattern; IMP mutant phenotype

Associated genes (19):
- ALB (albumin): implicated, IDA PMID:20358256
- ASPH (aspartate beta-hydroxylase): marker, IEP PMID:16673309
- CTPS1 (CTP synthase 1): marker, IEP PMID:12819026
- FASLG (Fas ligand): marker, IEP PMID:15287856; IEP PMID:15138553
- FSCN1 (fascin actin-bundling protein 1): marker, IEP PMID:17419223
- HGF (hepatocyte growth factor): marker, IEP PMID:12819026
- IL4 (interleukin 4): implicated, IMP PMID:18798553
- IL6 (interleukin 6): marker, IEP PMID:17617204; IEP PMID:18159174
- MDM2 (MDM2 proto-oncogene): marker, IEP PMID:16505435
- MET (MET proto-oncogene, receptor tyrosine kinase): marker, IEP PMID:15892172
- MGMT (O-6-methylguanine-DNA methyltransferase): marker, IEP PMID:11986189
- MKI67 (marker of proliferation Ki-67): marker, IEP PMID:9869516
- MTAP (methylthioadenosine phosphorylase): implicated, IDA PMID:16373701
- MUC1 (mucin 1, cell surface associated): implicated, IDA PMID:19129927
- MUC16 (mucin 16, cell surface associated): marker, IEP PMID:1657243
- MUC4 (mucin 4, cell surface associated): marker, IEP PMID:16857800; IEP PMID:18475301
- MUC5AC (mucin 5AC, oligomeric mucus/gel-forming): marker, IEP PMID:18475301
- NCAM1 (neural cell adhesion molecule 1): marker, IEP PMID:8501910 | implicated, IDA PMID:9851639
- RUNX3 (RUNX family transcription factor 3): implicated, IDA PMID:15471559

Further genes annotated to more specific terms (105):
- ABCC2 (ATP binding cassette subfamily C member 2)
- ADRB2 (adrenoceptor beta 2)
- ALOX5 (arachidonate 5-lipoxygenase)
- ANXA2 (annexin A2)
- ANXA8 (annexin A8)
- APC (APC regulator of Wnt signaling pathway)
- APOA1 (apolipoprotein A1)
- APOB (apolipoprotein B)
- APOE (apolipoprotein E)
- ARID1A (AT-rich interaction domain 1A)
- ATG101 (autophagy related 101)
- BAP1 (BRCA1 associated deubiquitinase 1)
- BECN1 (beclin 1)
- BRAF (B-Raf proto-oncogene, serine/threonine kinase)
- CDKN2A (cyclin dependent kinase inhibitor 2A)
- CST1 (cystatin SN)
- CYCS (cytochrome c, somatic)
- DACT2 (dishevelled binding antagonist of beta catenin 2)
- EPO (erythropoietin)
- EPOR (erythropoietin receptor)
- EZH2 (enhancer of zeste 2 polycomb repressive complex 2 subunit)
- FAS (Fas cell surface death receptor)
- FGF2 (fibroblast growth factor 2)
- FOXP3 (forkhead box P3)
- FUT1 (fucosyltransferase 1 (H blood group))
- FUT2 (fucosyltransferase 2 (H blood group))
- GATA6 (GATA binding protein 6)
- GNAS (GNAS complex locus)
- GSTM1 (glutathione S-transferase mu 1)
- GSTP1 (glutathione S-transferase pi 1)
- HDAC6 (histone deacetylase 6)
- HSP90AA1 (heat shock protein 90 alpha family class A member 1)
- HSP90AB1 (heat shock protein 90 alpha family class B member 1)
- IDH2 (isocitrate dehydrogenase (NADP(+)) 2)
- IL1R2 (interleukin 1 receptor type 2)
- IL4R (interleukin 4 receptor)
- INS (insulin)
- KIT (KIT proto-oncogene, receptor tyrosine kinase)
- KMT2C (lysine methyltransferase 2C)
- KRAS (KRas proto-oncogene, GTPase)
- KRT7 (keratin 7)
- LCN2 (lipocalin 2)
- LRP1B (LDL receptor related protein 1B)
- MIR152 (microRNA 152)
- MIR155 (microRNA 155)
- MIR192 (microRNA 192)
- MIR200B (microRNA 200b)
- MIR21 (microRNA 21)
- MIR221 (microRNA 221)
- MIR31 (microRNA 31)
- MIR494 (microRNA 494)
- MMP2 (matrix metallopeptidase 2)
- MMP9 (matrix metallopeptidase 9)
- MSLN (mesothelin)
- MTHFR (methylenetetrahydrofolate reductase)
- MUC2 (mucin 2, oligomeric mucus/gel-forming)
- MUC3A (mucin 3A, cell surface associated)
- MUC5B (mucin 5B, oligomeric mucus/gel-forming)
- MUC6 (mucin 6, oligomeric mucus/gel-forming (gene/pseudogene))
- NAT2 (N-acetyltransferase 2)
- NOS2 (nitric oxide synthase 2)
- NOTCH1 (notch receptor 1)
- NR1H4 (nuclear receptor subfamily 1 group H member 4)
- OGG1 (8-oxoguanine DNA glycosylase)
- OSBP2 (oxysterol binding protein 2)
- OSBPL7 (oxysterol binding protein like 7)
- PANX2 (pannexin 2)
- PAWR (pro-apoptotic WT1 regulator)
- PBRM1 (polybromo 1)
- PIR (pirin)
- PPIA (peptidylprolyl isomerase A)
- PPP3CA (protein phosphatase 3 catalytic subunit alpha)
- PREX2 (phosphatidylinositol-3,4,5-trisphosphate dependent Rac exchange factor 2)
- PRRG4 (proline rich and Gla domain 4)
- PRSS2 (serine protease 2)
- PRSS56 (serine protease 56)
- PTEN (phosphatase and tensin homolog)
- PTGS2 (prostaglandin-endoperoxide synthase 2)
- RAC1 (Rac family small GTPase 1)
- RASSF8 (Ras association domain family member 8)
- REG1A (regenerating family member 1 alpha)
- RNF39 (ring finger protein 39)
- RNF43 (ring finger protein 43)
- RUNX1 (RUNX family transcription factor 1)
- SLC4A4 (solute carrier family 4 member 4)
- SLC60A1 (solute carrier family 60 member 1)
- SLC7A5 (solute carrier family 7 member 5)
- SMAD4 (SMAD family member 4)
- SOCS3 (suppressor of cytokine signaling 3)
- SOX17 (SRY-box transcription factor 17)
- SOX2 (SRY-box transcription factor 2)
- TEP1 (telomerase associated protein 1)
- TERC (telomerase RNA component)
- TGFB1 (transforming growth factor beta 1)
- TGFBR2 (transforming growth factor beta receptor 2)
- THBS1 (thrombospondin 1)
- TJP1 (tight junction protein 1)
- TNC (tenascin C)
- TNFAIP3 (TNF alpha induced protein 3)
- TTR (transthyretin)
- TYMP (thymidine phosphorylase)
- UGT1A9 (UDP glucuronosyltransferase family 1 member A9)
- WDHD1 (WD repeat and HMG-box DNA binding protein 1)
- WNT9A (Wnt family member 9A)
- XPO1 (exportin 1)

Disease: biliary tract benign neoplasm
A hepatobiliary benign neoplasm located in the biliary tract.
Identifier: DOID:0050625
Synonyms: biliary tract neoplasms; extrahepatic bile duct neoplasm; neoplasm of extrahepatic bile ducts; tumor of the extrahepatic bile duct
Parent terms: is a hepatobiliary benign neoplasm; is a biliary tract disease
Child terms with annotated genes: common bile duct neoplasm (8); Bile Duct Neoplasms (122)
